# difficulty running

Organism: Homo sapiens
Source: Harmonizome dataset HPO Gene-Disease Associations
Set type: phenotype
Association: gene-phenotype associations by mapping disease genes to disease phenotypes
Measurement: association by data aggregation

Reduced ability to run. (Human Phenotype Ontology, HP_0009046)

Genes (10):
ANO5, BICD2, DYNC1H1, DYSF, FBXO38, KBTBD13, MEGF10, PNPLA2, RYR1, TCAP

Link: http://compbio.charite.de/hpoweb/showterm?id=HP:0009046
